Organism: Homo sapiens
Source: miEAA, miRPathDB GO Molecular function mature

microRNAs (1):
hsa-miR-92b-3p

microRNA set: superoxide dismutase copper chaperone activity
